Compound: ERGOTAMINE
Species: Homo sapiens
Database: Probes & Drugs

Targets (16):
- HTR1D (5-hydroxytryptamine receptor 1D): biochemical pActivity 9.43
- DRD2 (dopamine receptor D2): biochemical pActivity 8.74
- DRD1 (dopamine receptor D1): biochemical pActivity 7.52
- ADRA1A (adrenoceptor alpha 1A): biochemical pActivity 7.76
- HTR1B (5-hydroxytryptamine receptor 1B): biochemical pActivity 10.52
- HTR5BP (5-hydroxytryptamine receptor 5B, pseudogene): biochemical pActivity 8.35
- HTR7 (5-hydroxytryptamine receptor 7): biochemical pActivity 7.54
- HTR6 (5-hydroxytryptamine receptor 6): biochemical pActivity 7.3
- HTR2C (5-hydroxytryptamine receptor 2C): biochemical pActivity 8.36
- ADRA2C (adrenoceptor alpha 2C): biochemical pActivity 8.3
- HTR2B (5-hydroxytryptamine receptor 2B): biochemical pActivity 8.52
- HTR5A (5-hydroxytryptamine receptor 5A): biochemical pActivity 8.2
- HTR1A (5-hydroxytryptamine receptor 1A): biochemical pActivity 8.52
- HTR1F (5-hydroxytryptamine receptor 1F): biochemical pActivity 6.77
- HTR2A (5-hydroxytryptamine receptor 2A): biochemical pActivity 9.1
- HTR1E (5-hydroxytryptamine receptor 1E): biochemical pActivity 6.24
